PMC9528698-NIHMS1835045-supplement-Supp Table 44 8.Xlsx-Control TTN-Gene TTN
Homo sapiens, Enrichr library Rummagene kinases

Study: PMC9528698
Set type: gene sets mined from supplementary tables of open-access papers
Resource: https://rummagene.com/

Genes (110):
ABLIM3 ACTB ADGRE2 ADGRE5 ARAP2 ARHGAP4 ARL4C BHLHE40 C5AR1 C7 C9 CACNA2D3 CAPG CCL2 CD14 CD44 CFD CHST15 CLEC7A CLTA CR1 CR1L CREM CTSA CTSB
CTSL CTSV CYRIA DMXL2 DYNLT5 EEIG2 EEPD1 EIF4G3 ENTPD1 FCER1G FCGBP FCGR3A FCGR3B FPR1 FPR2 FPR3 FTH1 GINS2 GLIPR2 GPRIN3 H1-0 HIF1A HIVEP1 HIVEP3 IER3
IGSF6 IL10 ITGAX KAZN KCNN4 KIFC3 LGMN LILRA1 LILRA2 LILRA3 LILRA4 LILRA5 LILRA6 LILRB1 LILRB2 LILRB5 LMNA LRP1 LST1 LYVE1 MCC METRNL MXD1 MYO1G NCF2
NEURL2 NFAM1 NRP1 NRP2 OSCAR OSTM1 PLAU PLAUR PLSCR1 PPARD PRKCA PSAP RASSF2 RHOU RPS9 S100A4 SAMSN1 SCARF1 SH3RF3 SLC12A7 SLC16A7 SLC2A14 SLC2A3 SOCS3 SRGN
STK32B TFRC TGFBI THBS1 TLE3 TMED3 TUBB2A TYMP VAV1 VCAN
